orotate phosphoribosyltransferase activity
Xenopus tropicalis, Gene Ontology annotations

Catalysis of the reaction: orotidine 5'-phosphate + diphosphate = orotate + 5-phospho-alpha-D-ribose 1-diphosphate.

Identifier: GO:0004588
Parent terms: is a pentosyltransferase activity
Aspect: molecular function
Evidence codes: IBA biological aspect of ancestor; IEA electronic annotation

Genes annotated directly (1):
- umps (uridine monophosphate synthetase): enables, IEA; IBA
